Organism: Macaca mulatta
Source: Gene Ontology annotations
Aspect: molecular function
Evidence codes: IBA biological aspect of ancestor; IEA electronic annotation

Genes annotated directly (2):
- NADK: enables, IEA; IBA
- NADK2: enables, IEA; IBA

GO term: NAD+ kinase activity
Catalysis of the reaction: ATP + NAD+ = ADP + H+ + NADP+.
Identifier: GO:0003951
Synonyms: NAD kinase activity
Parent terms: is a kinase activity; is a phosphotransferase activity, alcohol group as acceptor
